microRNA set: SERPINH1
Species: Homo sapiens
Database: miEAA, NPInter mature

microRNAs (21):
- hsa-miR-103a-2-5p
- hsa-miR-1263
- hsa-miR-1976
- hsa-miR-29a-3p
- hsa-miR-29b-2-5p
- hsa-miR-29c-3p
- hsa-miR-3127-5p
- hsa-miR-3130-3p
- hsa-miR-3133
- hsa-miR-3185
- hsa-miR-3192-5p
- hsa-miR-346
- hsa-miR-4254
- hsa-miR-4269
- hsa-miR-4300
- hsa-miR-490-3p
- hsa-miR-572
- hsa-miR-602
- hsa-miR-629-3p
- hsa-miR-767-3p
- hsa-miR-920
